Organism: Homo sapiens
Source: miEAA, NPInter precursor

microRNAs (2):
- hsa-mir-6838
- hsa-mir-107

microRNA set: CCR3
